# Ro 15-4513

Organism: Homo sapiens
Source: DSigDB
Evidence: Therapeutic Target Database

Inhibitor (6):
- GABRA1 (gamma-aminobutyric acid type A receptor subunit alpha1)
- GABRA2 (gamma-aminobutyric acid type A receptor subunit alpha2)
- GABRA3 (gamma-aminobutyric acid type A receptor subunit alpha3)
- GABRA5 (gamma-aminobutyric acid type A receptor subunit alpha5)
- GABRB2 (gamma-aminobutyric acid type A receptor subunit beta2)
- GABRG2 (gamma-aminobutyric acid type A receptor subunit gamma2)
